Phenotype: resistance to chemicals: decreased (acetic acid)
Species: Candida albicans SC5314
Database: Candida Genome Database phenotype annotations
Parent terms: is a resistance to chemicals: decreased

Genes whose perturbation gives this phenotype (2):
- CUP2 (Cup2p): null, homozygous diploid, classical genetics PMID:8436951
- MIG1 (transcription factor): null, homozygous diploid, classical genetics PMID:26297702
